Gcm2 (glial cells missing homolog 2)
Mus musculus, TFLink, small- and large-scale evidence

Targets (1):
- Pth (parathyroid hormone)
